TAOK1 (TAO kinase 1)
Homo sapiens, KEA3, GTEx.coexp library

Content: genes co-expressed with the kinase across GTEx samples

Co-expressed genes (300):
ABL2, ADD3, ADGRL3, AFAP1, AFF4, AIDA, AKAP11, AKT3, AMOTL2, ANKIB1, ANKRD12, ANKRD13C, APBB2, APPBP2, ARB2A, ARHGAP20, ARHGAP29, ARHGAP5, ARHGEF10, ARL10, ARL13B, ASH1L, ATF2, ATRX, ATXN1L,
AXL, BAZ1B, BBS10, BBS7, BDP1, BLTP1, BMI1, BMPR2, BOD1L1, BRD10, BRWD1, BTBD8, C1orf198, C5orf24, CAMSAP2, CAV1, CCDC82, CDC27, CDC42BPA, CDC50A, CDK17, CEP170, CFAP97, CHD9, CHM,
CLIC4, COMMD2, CPLANE1, CRIM1, CRK, CRTAP, CSNK1G3, CTTNBP2NL, CYP2U1, CYTH3, DDHD2, DENND5A, DIMT1, DIPK1A, DLC1, DNAAF9, DNAJB14, DOCK1, DOCK7, DOCK9, DPP8, DPY19L4, DSEL, DST, DYNC1I2,
DYNC1LI2, DYNC2H1, EBF1, EEA1, EHBP1, ELAPOR2, ENDOD1, ENPP2, EPB41L2, EPS15, EPS8, ERBIN, ERC1, ERCC6L2, ESF1, EXOC5, FAM120C, FAM13C, FAM199X, FAM20B, FBXL3, FER, FERMT2, FGD5-AS1, FGF2,
FMNL2, FRS2, FSTL1, FTO, GAB1, GLDN, GMFB, GNAI1, GNAQ, GNB4, GNPDA2, GOPC, GPATCH11, GPR21, GSN-AS1, HACE1, HDGFL3, HEATR5A, IL6ST, IMPACT, ITGAV, ITGB1BP1, ITSN1, JAM3, KATNAL1,
KCTD12, KDSR, KIDINS220, KIF5B, KLF7, KLHL20, KLHL5, LAMA4, LAMC1, LAMC1-AS1, LANCL1, LARP6, LCA5, LHFPL6, LMCD1-AS1, LPAR1, LRCH2, LRP1, LRP12, LRRC58, MAML2, MAP4, MAP4K5, MBNL2, MED13L,
MIB1, MIGA1, MINDY2, MINDY3, MKLN1, MOB1B, MOSMO, MPDZ, MTMR2, MYCBP2, NAV1, NAV3, NCKAP1, NEGR1, NEMF, NF1, NLGN1, NORAD, NSRP1, NUCKS1, OGFRL1, OSBPL1A, OSBPL8, OTUD6B, PALM2AKAP2,
PARD3B, PCDHGA4, PCDHGA9, PCDHGB2, PCDHGB7, PCNP, PDCL, PEAK1, PHLDB1, PICALM, PIK3C2A, PIK3C3, PIK3CA, PJA2, PLSCR4, POGK, POLK, POLR2M, PREX2, PRRG1, PRRX1, PTK2, PTPN11, PTPN12, PTPRG,
PUM1, QKI, RAB11FIP2, RAB30, RAB3GAP2, RAB5A, RAB6A, RAP2A, RASA1, RASAL2, RASSF8, RBMS3, RBPJ, RBSN, RC3H2, REEP3, RIMKLB, RIMOC1, RLIM, RO60, ROBO1, ROCK2, RPS6KA2, RPS6KC1, RSF1,
RTN4, SAMD8, SASH1, SBDSP1, SBF2, SECISBP2L, SEPTIN10, SEPTIN11, SEPTIN2, SEPTIN7, SERINC1, SERINC3, SESTD1, SGCB, SH3D19, SLC44A1, SMAD2, SMAD5, SMURF2, SNX6, SOCS5, SPAG9, SPART, SPIN1, SPIRE1,
SPRED1, SPRED2, SPTBN1, STX7, SWAP70, TACC1, TAF9B, TBC1D12, TBC1D5, TCF12, TCF4, TEAD1, THSD7A, TJP1, TRAF3IP2-AS1, TRIM44, TRPC1, UBE2Q2, UEVLD, UGGT2, USP33, USP34, UTRN, VAMP3, VAMP4,
VGLL3, WDFY3, WNK1, XYLT1, ZBTB41, ZC2HC1A, ZCCHC24, ZDHHC17, ZEB1, ZEB2, ZFHX4, ZFP28, ZFR, ZFYVE16, ZMYND11, ZNF260, ZNF354C, ZNF470, ZNF501, ZNF568, ZNF621, ZNF624, ZNF644, ZNHIT6, ZZZ3
